Organism: Homo sapiens
Source: Rat Genome Database disease ontology annotations
Evidence codes: EXP inferred from experiment; IAGP association of genotype and phenotype; ISO sequence orthology; ISS sequence or structural similarity

Genes annotated directly (1):
- RD3 (RD3 regulator of GUCY2D): EXP from CTD; IAGP from ClinVar; IAGP from OMIM; 7 more | treatment, ISO PMID:23740938

Disease: Leber congenital amaurosis 12
A Leber congenital amaurosis that has material basis in mutation in the RD3 gene on chromosome 1q32.
Identifier: DOID:0110080
Synonyms: LCA12; RD3-RELATED CONDITION; Rod-cone dysplasia 2
Parent terms: is a autosomal recessive disease; is a Leber congenital amaurosis
